Organism: Homo sapiens
Source: Enrichr library Virus-Host PPI P-HIPSTer 2020
Set type: human proteins that interact, or are predicted to interact, with a virus or viral protein
Resource: http://phipster.org/

Genes (84):
ABCA1 ABCA10 ABCA12 ABCA13 ABCA2 ABCA3 ABCA6 ABCA7 ABCA8 ABCA9 ABCB11 ABCB4 ABCC1 ABCC10 ABCC11 ABCC12 ABCC2 ABCC3 ABCC5 ABCC6 ABCC8 ABCC9 ABCD2 ABCE1 ABCF2
ABCG1 ABCG2 ABCG8 APP ATM BAG3 BAZ2A BAZ2B BPTF BRCA1 BRD10 BRD2 BRD3 BRD4 BRD7 BRD8 BRD9 BRDT BRPF3 BRWD1 BRWD3 CECR2 CFTR CLIC2 CLIC4
CLIC5 CUL3 EP300 ESR1 EZR FN1 GRB2 GSK3B HSPA4 ISG15 KAT2A KAT2B NEDD8 OPA1 PBRM1 PIK3R3 PSMD4 RAD23B SQSTM1 SRC STAT1 SUMO1 SUMO2 TAP1 TAP2
TERF2 TK1 TRIM24 TRIM28 UBB UBC UBD VCP ZMYND8

Gene list: Human adenovirus 11a IVa2
